Kinase: STYK1 (STY kinase 1)
Species: Homo sapiens
Database: KEA3, STRING library
Content: functional partners from STRING

Associated proteins (378):
A1BG-AS1, ACVR1B, ADAMTS14, AGBL4, AGRN, AKT1, ALK, ANOS1, ANXA5, ATP2C1, BANK1, BOC, BRD4, CADM3, CADM4, CASK, CASP10, CASP3, CASP8, CASP9, CBL, CBLB, CBLC, CCR7, CD101,
CD19, CD1D, CD1E, CD22, CD226, CD27, CD28, CD40, CD40LG, CD63, CD69, CDH1, CDK13, CEPT1, CFLAR, CFP, CHIC2, CHPT1, CKMT1B, CLDN10, CLEC12A, CLEC1A, CLEC1B, CLEC2B, CLEC2D,
CNR2, CNTRL, COL17A1, CRB1, CREM, CSF1, CTLA4, CYCS, CYP11B1, CYP4F12, DAB2, DBT, DCBLD2, DDR2, DDX19A, DDX41, DNAJB7, DNTT, DOCK1, DOCK2, DOCK3, DOCK4, DOCK5, DOK1, DOK2,
DOK3, DOK4, DOK5, DOK6, ECT2L, EGF, EGFLAM, ENTHD1, EPHA4, EPN1, EPN2, EPN3, EYS, FADD, FAS, FASLG, FASTK, FAU, FGD4, FGF1, FGF10, FGF11, FGF12, FGF13, FGF14,
FGF16, FGF17, FGF18, FGF19, FGF2, FGF20, FGF21, FGF22, FGF23, FGF3, FGF4, FGF5, FGF6, FGF7, FGF8, FGF9, FLOT1, FLOT2, FLRT3, FMN1, FOXP3, FRK, FRS2, FRS3, GABARAP,
GABARAPL1, GABARAPL2, GAPDH, GET1, GLIPR1L2, GRAP, GRAP2, GRAPL, GRB2, GRM1, GSK3B, GUK1, GZMA, GZMB, H1-2, HAPLN2, HELZ2, HMCN1, HMCN2, HOXA4, HSPG2, IGDCC3, IGFBP7, IGFBPL1, IGSF3,
IGSF8, IL15, IL16, IL2, IL24, IL4, INPP5J, INS, INSR, INSRR, ISG15, ITGAL, JUN, KCNN3, KL, KLB, KLRC1, KLRD1, KLRF1, KLRK1, KRR1, LAMP1, LCT, LCTL, LEO1,
LIN7A, LINGO1, LINGO2, LMTK2, LMTK3, LRIT1, LRIT3, LRRC57, LRRK1, LRRK2, LRRN3, MAG, MAGOH, MAGOHB, MAMDC2, MAP1LC3A, MAP1LC3B, MAP1LC3B2, MAP1LC3C, MAP2K7, MAPK1, MAPK8, MAU2, MET, MPDU1,
MRPL49, MST1R, MTRNR2L6, MUSK, MXRA8, MYOM3, NAALADL1, NAALADL2, NCAM1, NCK1, NCK2, NCR1, NEDD4L, NEDD8, NEDD8-MDP1, NEURL1B, NEURL4, NEUROD4, NHLH1, NHLH2, NMBR, NRP1, NRP2, NRSN1, NTN1,
NTN3, NTN5, NTNG1, NTNG2, NTRK1, NTRK2, NTRK3, OASL, OR2M3, OR2M4, OR2T5, OSBP2, OTUD3, PALS1, PALS2, PARK7, PATJ, PCDH10, PCDH12, PCSK5, PDGFA, PDGFB, PDIA5, PDZD2, PIGW,
PIK3AP1, PIK3CG, PLCB1, PLCB2, PLCB3, PLCB4, PLCD1, PLCD3, PLCD4, PLCE1, PLCG1, PLCG2, PLCH1, PLCH2, PLCL1, PLCL2, PLCZ1, POLM, PPM1H, PRF1, PTGFRN, PTK7, PTPN11, PTPN5, PTPRC,
PTPRQ, RAD23A, RAD23B, RASD1, RASD2, RHOB, RIMKLB, RNF214, ROBO1, ROBO2, ROBO3, ROBO4, ROR1, ROR2, RORA, ROS1, RPS27A, RSAD2, RTN4, RYK, SAMD7, SBK1, SCLY, SELL, SGSM2,
SHC1, SHC2, SHC3, SHC4, SHROOM2, SIGLEC1, SLC12A1, SLC12A2, SLC12A3, SLC17A5, SLC5A2, SPRY1, SPRY2, SPRY3, SPRY4, SRM, SSX2IP, STAT1, STAT3, STK24, STK31, STK39, TEP1, TFRC, TGFBR1,
TJP1, TMC7, TMPRSS7, TNF, TNFRSF10A, TNFRSF10B, TNFRSF1A, TNFRSF1B, TNFSF10, TNK1, TOMM6, TP53, TRAF7, TRMT13, TSPAN11, TSPAN32, TTBK1, TTN, TYRO3, UBB, UBBP4, UBC, UBD, UBE2C, UBE2L3,
UBL3, UBL4A, UBL4B, UBL7, UBQLN1, UBQLN2, UBQLN3, UBQLN4, UBQLNL, ULBP1, URM1, USH2A, USHBP1, VEGFA, VEGFB, VEGFC, VILL, VSTM4, VWA7, WDFY2, WNK1, WNK2, WNK3, WNK4, XIAP,
ZFAND4, ZNF2, ZNF711
